GO term: negative regulation of cytokine-mediated signaling pathway
Species: Rattus norvegicus
Database: Gene Ontology annotations
Description: Any process that stops, prevents, or reduces the frequency, rate or extent of the cytokine mediated signaling pathway.
Identifier: GO:0001960
Synonyms: down regulation of cytokine mediated signaling pathway; down-regulation of cytokine mediated signaling pathway; downregulation of cytokine mediated signaling pathway; negative regulation of cytokine and chemokine mediated signaling pathway; negative regulation of cytokine mediated signaling pathway; negative regulation of cytokine mediated signalling pathway
Parent terms: is a regulation of cytokine-mediated signaling pathway; is a negative regulation of signal transduction; is a negative regulation of response to cytokine stimulus
Regulates: negatively regulates cytokine-mediated signaling pathway
Child terms with annotated genes: negative regulation of tumor necrosis factor-mediated signaling pathway (42); negative regulation of type II interferon-mediated signaling pathway (6); negative regulation of type I interferon-mediated signaling pathway (23); negative regulation of chemokine-mediated signaling pathway (11); negative regulation of interleukin-6-mediated signaling pathway (13); negative regulation of Kit signaling pathway (2); negative regulation of interleukin-2-mediated signaling pathway (1); negative regulation of interleukin-4-mediated signaling pathway (2); negative regulation of macrophage colony-stimulating factor signaling pathway (3); negative regulation of interleukin-17-mediated signaling pathway (1); negative regulation of interleukin-18-mediated signaling pathway (1); negative regulation of interleukin-1-mediated signaling pathway (8)
Aspect: biological process
Evidence codes: IBA biological aspect of ancestor; IEA electronic annotation; IMP mutant phenotype; ISO sequence orthology; ISS sequence or structural similarity

Genes annotated directly (15):
- Cav1 (caveolin 1): acts upstream of or within, ISO
- Cish (cytokine inducible SH2-containing protein): acts upstream of or within, ISO
- Ecm1 (extracellular matrix protein 1): acts upstream of or within, ISO
- Il36rn (interleukin 36 receptor antagonist): involved in, IEA; ISO
- Irak3 (interleukin-1 receptor-associated kinase 3): involved in, IEA
- Mir20a (microRNA 20a): involved in, ISO
- Mir21 (microRNA 21): involved in, ISO
- Mir29b-3 (microRNA mir-29b-3): acts upstream of, ISO
- Mir29b1 (microRNA 29b-1): acts upstream of, ISO
- Mir29b2 (microRNA 29b-2): acts upstream of, ISO
- Palm3 (paralemmin 3): involved in, IBA; ISO
- Ptprc (protein tyrosine phosphatase, receptor type, C): involved in, ISS; ISO
- Ptprf (protein tyrosine phosphatase, receptor type, F): involved in, IMP PMID:16415345
- Sigirr (single Ig and TIR domain containing): involved in, ISS; ISO
- Sorl1 (sortilin related receptor 1): involved in, ISS; IEA; ISO

Further genes annotated to more specific terms (98):
- Ackr5 (atypical chemokine receptor 5)
- Adar (adenosine deaminase, RNA-specific)
- Adipoq (adiponectin, C1Q and collagen domain containing)
- Anxa4 (annexin A4)
- Apoa1 (apolipoprotein A1)
- Arg1 (arginase 1)
- Birc7 (baculoviral IAP repeat-containing 7)
- Cactin (cactin, spliceosome C complex subunit)
- Ccdc3 (coiled-coil domain containing 3)
- Ccl5 (C-C motif chemokine ligand 5)
- Cldn18 (claudin 18)
- Cnot7 (CCR4-NOT transcription complex, subunit 7)
- Cyld (CYLD lysine 63 deubiquitinase)
- Dcst1 (DC-STAMP domain containing 1)
- Dicer1 (dicer 1 ribonuclease III)
- Dnaja3 (DnaJ heat shock protein family (Hsp40) member A3)
- Eif4e2 (eukaryotic translation initiation factor 4E family member 2)
- F2rl1 (F2R like trypsin receptor 1)
- Gas6 (growth arrest specific 6)
- Gigyf2 (GRB10 interacting GYF protein 2)
- Gps2 (G protein pathway suppressor 2)
- H2bc12 (H2B clustered histone 12)
- H2bc12l1 (H2B clustered histone 12 like 1)
- H2bc14 (H2B clustered histone 14)
- H2bc18 (H2B clustered histone 18)
- H2bc21 (H2B clustered histone 21)
- H2bc27 (H2B clustered histone 27)
- H2bc3 (H2B clustered histone 3)
- H2bc6 (H2B clustered histone 6)
- H2bc8 (H2B clustered histone 8)
- H2bcl1 (H2B clustered histone like 1)
- H2bcl2 (H2B clustered histone like 2)
- Hist1h2bo (histone cluster 1 H2B family member O)
- Hist1h2bq (histone cluster 1 H2B family member Q)
- Il1r2 (interleukin 1 receptor type 2)
- Il1rn (interleukin 1 receptor antagonist)
- Il6 (interleukin 6)
- Il6st (interleukin 6 cytokine family signal transducer)
- Isg15 (ISG15 ubiquitin-like modifier)
- Mettl3 (methyltransferase 3, N6-adenosine-methyltransferase complex catalytic subunit)
- Mir101-2 (microRNA 101-2)
- Mir101a (microRNA 101a)
- Mir125a (microRNA 125a)
- Mir125b1 (microRNA 125b-1)
- Mir125b2 (microRNA 125b-2)
- Mir130a (microRNA 130a)
- Mir146a (microRNA 146a)
- Mir152 (microRNA 152)
- Mir26a1 (microRNA 26a-1)
- Mir27a (microRNA 27a)
- Mir27b (microRNA 27b)
- Mir98 (microRNA 98)
- Mir99a (microRNA 99a)
- Mirlet7a-2 (microRNA let-7a-2)
- Mirlet7a1 (microRNA let-7a-1)
- Mirlet7c-1 (microRNA let-7c)
- Mirlet7c-2 (microRNA let-7a-3)
- Mmp12 (matrix metallopeptidase 12)
- Mul1 (mitochondrial E3 ubiquitin protein ligase 1)
- Naip6 (NLR family, apoptosis inhibitory protein 6)
- Nlrc5 (NLR family, CARD domain containing 5)
- Nol3 (nucleolar protein 3)
- Nr1h4 (nuclear receptor subfamily 1, group H, member 4)
- Oas1a (2'-5' oligoadenylate synthetase 1A)
- Oas3 (2'-5'-oligoadenylate synthetase 3)
- Otop1 (otopetrin 1)
- Otud4 (OTU deubiquitinase 4)
- Padi2 (peptidyl arginine deiminase 2)
- Parp14 (poly (ADP-ribose) polymerase family, member 14)
- Peli3 (pellino E3 ubiquitin protein ligase family member 3)
- Pias4 (protein inhibitor of activated STAT, 4)
- Pparg (peroxisome proliferator-activated receptor gamma)
- Ppp2cb (protein phosphatase 2 catalytic subunit beta)
- Ptpn2 (protein tyrosine phosphatase, non-receptor type 2)
- Rabgef1 (RAB guanine nucleotide exchange factor 1)
- Rffl (ring finger and FYVE-like domain containing E3 ubiquitin protein ligase)
- Rnf113a1 (ring finger protein 113A1)
- Robo1 (roundabout guidance receptor 1)
- Samhd1 (SAM and HD domain containing deoxynucleoside triphosphate triphosphohydrolase 1)
- Sh2b3 (SH2B adaptor protein 3)
- Slit2 (slit guidance ligand 2)
- Slit3 (slit guidance ligand 3)
- Smim30 (small integral membrane protein 30)
- Stap1 (signal transducing adaptor family member 1)
- Stat2 (signal transducer and activator of transcription 2)
- Tank (TRAF family member-associated NFKB activator)
- Tax1bp1 (Tax1 binding protein 1)
- Tjp2 (tight junction protein 2)
- Tnfrsf11b (TNF receptor superfamily member 11B)
- Traip (TRAF-interacting protein)
- Trem2 (triggering receptor expressed on myeloid cells 2)
- Trex1 (three prime repair exonuclease 1)
- Ttll12 (tubulin tyrosine ligase like 12)
- Usp18 (ubiquitin specific peptidase 18)
- Usp25 (ubiquitin specific peptidase 25)
- Xiap (X-linked inhibitor of apoptosis)
- Ythdf2 (YTH N6-methyladenosine RNA binding protein F2)
- Ythdf3 (YTH N6-methyladenosine RNA binding protein F3)
